GO term: plasma cell differentiation
Species: Homo sapiens
Database: Gene Ontology annotations
Description: The process in which a B cell acquires the specialized features of a plasma cell. A plasma cell is a lymphocyte which develops from a B cell and produces high amounts of antibody.
Identifier: GO:0002317
Parent terms: is a mature B cell differentiation involved in immune response
Aspect: biological process
Evidence codes: IEA electronic annotation; ISS sequence or structural similarity

Genes annotated directly (2):
- JMJD1C (jumonji domain containing 1C): involved in, ISS
- NFKBIZ (NFKB inhibitor zeta): involved in, IEA
